cholest-5-ene-3-beta,7-alpha-diol 3-beta-dehydrogenase activity
Canis lupus familiaris, Gene Ontology annotations

Catalysis of the reaction: NAD+ + 7-alpha-hydroxycholesterol = NADH + H+ + 7-alpha-hydroxycholest-4-en-3-one.

Identifier: GO:0047016
Parent terms: is a oxidoreductase activity, acting on the CH-OH group of donors, NAD or NADP as acceptor
Aspect: molecular function
Evidence codes: IEA electronic annotation

Genes annotated directly (1):
- HSD3B7 (hydroxy-delta-5-steroid dehydrogenase, 3 beta- and steroid delta-isomerase 7): enables, IEA
